# regulation of nervous system development

Organism: Rattus norvegicus
Source: Gene Ontology annotations
Aspect: biological process
Further genes annotated only to more specific terms: 562
Evidence codes: IBA biological aspect of ancestor; IEA electronic annotation; ISO sequence orthology

Any process that modulates the frequency, rate or extent of nervous system development, the origin and formation of nervous tissue.

Genes annotated directly (4):
- Cdh2 (cadherin 2): involved in, IEA
- Gbx2 (gastrulation brain homeobox 2): involved in, IBA
- Rtn4 (reticulon 4): involved in, ISO
- Gbx1 (gastrulation brain homeobox 1): involved in, IBA

Identifier: GO:0051960
Parent terms: is a regulation of multicellular organismal development
Regulates: regulates nervous system development
Child terms with annotated genes: regulation of myelination (65); regulation of neurogenesis (482); negative regulation of nervous system development (173); positive regulation of nervous system development (366)
